# commitment complex (GO:0000243)

Organism: Danio rerio
Source: FishEnrichr library GO Cellular Component 2018
Set type: genes annotated to a Gene Ontology cellular component

Genes (11):
- snrpc (small nuclear ribonucleoprotein polypeptide C)
- snrpd3 (small nuclear ribonucleoprotein D3 polypeptide)
- snrpd3l (small nuclear ribonucleoprotein D3 polypeptide, like)
- si:ch211-114c17
- rbmx (RNA binding motif protein X-linked)
- prpf39 (PRP39 pre-mRNA processing factor 39 homolog (yeast))
- snrnp70 (small nuclear ribonucleoprotein 70 (U1))
- u2af2b (U2 small nuclear RNA auxiliary factor 2b)
- snrpd1 (small nuclear ribonucleoprotein D1 polypeptide)
- snrnp35 (small nuclear ribonucleoprotein 35 (U11/U12))
- u2af2a (U2 small nuclear RNA auxiliary factor 2a)
